Set: desmosome
Organism: Homo sapiens
Source: Harmonizome dataset COMPARTMENTS Curated Protein Localization Evidence Scores
Set type: cellular component
Association: protein-cellular component associations by integrating evidence from manual literature curation
Measurement: association by literature curation
A cell-cell junction in which: on the cytoplasmic surface of each interacting plasma membrane is a dense plaque composed of a mixture of intracellular anchor proteins; a bundle of keratin intermediate filaments is attached to the surface of each plaque; transmembrane adhesion proteins of the cadherin family bind to the plaques and interact through their extracellular domains to hold the adjacent membranes together by a Ca2+-dependent mechanism. (Gene Ontology, GO_0030057)

Genes (19):
- CDSN (corneodesmosin)
- DSG1 (desmoglein 1)
- PKP1 (plakophilin 1)
- PKP2 (plakophilin 2)
- PKP3 (plakophilin 3)
- PKP4 (plakophilin 4)
- DSG2 (desmoglein 2)
- EVPL (envoplakin)
- JAM3 (junctional adhesion molecule 3)
- PNN (pinin, desmosome associated protein)
- DSC2 (desmocollin 2)
- KAZN (kazrin, periplakin interacting protein)
- DSC3 (desmocollin 3)
- B4GALT1 (beta-1,4-galactosyltransferase 1)
- DSC1 (desmocollin 1)
- JUP (junction plakoglobin)
- CTNNB1 (catenin beta 1)
- DSG4 (desmoglein 4)
- DSP (desmoplakin)
